Transcription factor: Sfmbt1 (Scm-like with four mbt domains 1) (part 1 of 2)
Species: Mus musculus
Database: TFLink, small- and large-scale evidence

Targets (5101):
1110004F10Rik, 1500011B03Rik, 1700018B08Rik, 1700028K03Rik, 1700064H15Rik, 1700102P08Rik, 2310009B15Rik, 2310022A10Rik, 2310061I04Rik, 2610008E11Rik, 2610021A01Rik, 2810408A11Rik, 3110070M22Rik, 4833439L19Rik, 4930404H24Rik, 4930503L19Rik, 4930519P11Rik, 4930544D05Rik, 4930544G11Rik, 4930558K02Rik, 4931422A03Rik, 4933406P04Rik, 4933408J17Rik, 4933428G20Rik, 4933430I17Rik,
5730522E02Rik, 6430548M08Rik, 6820408C15Rik, 9430015G10Rik, 9530068E07Rik, A2m, A530084C06Rik, A730061H03Rik, A930033H14Rik, Aaas, Aagab, Aak1, Aamdc, Aamp, Aars1, Aars2, Aarsd1, Aatf, Abca14, Abca17, Abca3, Abca5, Abcb8, Abcc10, Abcc12,
Abcc5, Abcf2, Abcg1, Abcg2, Abhd10, Abhd12, Abhd13, Abhd14a, Abhd14b, Abhd16a, Abhd18, Abhd5, Abi1, Abitram, Abl2, Abraxas1, Abraxas2, Abtb2, Acad10, Acad12, Acad8, Acadsb, Acap3, Acat1, Acbd3,
Acbd5, Acd, Ace, Ache, Acin1, Aco2, Acot13, Acot4, Acot7, Acot8, Acox1, Acox3, Acp2, Acsl6, Acss2, Actb, Actl6a, Actl7b, Actr10, Actr3b, Actr6, Actr8, Acvr2b, Adad1, Adad2,
Adam17, Adam22, Adamts20, Adamts3, Adar, Adat3, Adck1, Adck5, Adcy9, Add1, Adgb, Adgrb3, Adh5, Adipor2, Adk, Adnp, Ado, Adprh, Adprm, Adprs, Adrm1, Adsl, Adss2, Afdn, Aff1,
Aff4, Afg1l, Afg3l2, Afmid, Aftph, Aga, Agbl2, Agbl3, Agfg1, Agl, Ago3, Agpat1, Agpat5, Agps, Agtpbp1, Agtrap, Ahctf1, Ahcyl1, Ahdc1, Ahi1, Ahsa1, Ahsa2, Aida, Aif1, Aimp1,
Aip, Airim, Ak4, Ak6, Akain1, Akap1, Akap11, Akap7, Akip1, Akirin1, Akirin2, Akr1b1, Akr1b10, Akr7a5, Akt1, Akt1s1, Akt2, Akt3, Alas1, Aldh16a1, Aldh1a2, Aldh6a1, Aldh7a1, Aldh9a1, Alg11,
Alg12, Alg2, Alg3, Alg8, Alkbh1, Alkbh5, Alkbh8, Alms1, Als2, Als2cl, Alyref, Alyref2, Amdhd2, Amer2, Amigo1, Ammecr1l, Amz2, Anapc1, Anapc10, Anapc11, Anapc13, Anapc15, Anapc16, Anapc2, Anapc5,
Anapc7, Angel1, Ankef1, Ankfy1, Ankle2, Ankmy2, Ankra2, Ankrd12, Ankrd13a, Ankrd13c, Ankrd16, Ankrd17, Ankrd26, Ankrd28, Ankrd29, Ankrd34b, Ankrd37, Ankrd40, Ankrd42, Ankrd46, Ankrd60, Ankrd7, Ankrd9, Anks1, Anks1b,
Anks3, Ano1, Ano10, Anp32a, Ap1ar, Ap1g1, Ap1m1, Ap1s1, Ap2a2, Ap2s1, Ap3b1, Ap3d1, Ap3m1, Ap3m2, Ap3s1, Ap4b1, Ap4e1, Ap4m1, Ap4s1, Ap5m1, Ap5s1, Ap5z1, Apaf1, Apbb2, Apbb3,
Apex1, Aph1a, Api5, Apip, Arb2a, Arel1, Arf2, Arf3, Arf4, Arf6, Arfgap2, Arfgap3, Arfip1, Arfip2, Arfrp1, Arhgap1, Arhgap11a, Arhgap12, Arhgap19, Arhgap21, Arhgap22, Arhgap28, Arhgap29, Arhgap35, Arhgap39,
Arhgdia, Arhgef1, Arhgef10, Arhgef12, Arhgef26, Arhgef37, Arhgef39, Arid2, Arid3a, Arid4a, Arid4b, Arid5a, Ark2n, Arl1, Arl15, Arl16, Arl2, Arl2bp, Arl5a, Arl5b, Arl6, Arl6ip1, Arl6ip6, Arl8b, Armc1,
Armc10, Armc6, Armc8, Armc9, Arnt, Arpc1a, Arpc2, Arpc3, Arpc5, Arpc5l, Arpp19, Arrb1, Arrb2, Arrdc3, Arrdc4, Arsk, Art5, Arv1, Asah1, Asb1, Asb15, Asb7, Ascc1, Ascc3, Asf1b,
Ash1l, Ash2l, Asl, Asns, Aspa, Asph, Aspscr1, Aste1, Asxl1, Asxl2, Asz1, Atad2, Atad3a, Ate1, Atf1, Atf2, Atf5, Atf6, Atf7, Atf7ip2, Atg10, Atg101, Atg12, Atg13, Atg2a,
Atg4b, Atg5, Atg7, Atl1, Atl2, Atl3, Atn1, Atp11b, Atp13a2, Atp1b1, Atp1b3, Atp2a2, Atp2b1, Atp2b4, Atp5f1b, Atp5f1c, Atp5f1e, Atp5mc1, Atp5mc2, Atp5mc3, Atp5me, Atp5mg, Atp5pb, Atp5pf, Atp5po,
Atp6ap2, Atp6v0a2, Atp6v0b, Atp6v0c, Atp6v0d1, Atp6v0e2, Atp6v1a, Atp6v1b2, Atp6v1c1, Atp6v1d, Atp6v1f, Atp6v1g1, Atp6v1g2, Atp7b, Atp9a, Atpaf1, Atpsckmt, Atraid, Atrn, Atrnl1, Atxn10, Atxn1l, Atxn2l, Atxn7l1, Atxn7l2,
Atxn7l3, AU040320, Auh, Aup1, Aurka, Aurkb, Avpi1, AW554918, AY074887, Azi2, Azin1, B2m, B3galnt2, B3galt4, B3galt6, B3glct, B4galt2, B4galt3, B4gat1, B9d2, Babam2, Bad, Bag1, Bag2, Bag5,
Bag6, Baiap2l1, Banf1, Banp, Bap1, Batf2, Bax, Baz1b, Baz2b, Bbof1, Bbs1, Bbs10, Bbs12, Bbs5, Bbs9, Bbx, BC024978, BC025920, BC049762, BC051142, Bcar3, Bcas3, Bcat2, Bccip, Bcdin3d,
Bckdha, Bcl2l1, Bcl2l11, Bcl2l12, Bcl2l13, Bcl3, Bcl6, Bcl7a, Bcl7b, Bcl7c, Bclaf1, Bdp1, Bend7, Bet1l, Bicd2, Bicdl1, Bin3, Birc2, Birc5, Birc6, Blcap, Blm, Bloc1s1, Bloc1s2, Bloc1s3,
Bloc1s4, Bloc1s6, Bltp1, Bltp3a, Bltp3b, Bmal1, Bmi1, Bmp2k, Bmper, Bmpr1a, Bms1, Bnc2, Bnip1, Bnip2, Bnip3, Bnip3l, Bod1, Bod1l, Bola2, Bola3, Bora, Borcs7, Borcs8, Bphl, Bpnt1,
Braf, Brap, Brca1, Brd10, Brd2, Brd7, Brd9, Brdt, Brf1, Brf2, Bri3bp, Brix1, Brk1, Brme1, Brms1l, Brox, Brpf1, Brs3, Brwd1, Bscl2, Bsdc1, Bsg, Bsn, Bspry, Btbd10,
Btbd18, Btbd3, Btbd6, Btbd7, Btbd8, Btbd9, Btf3, Btf3l4, Btg3, Bud13, Bud23, Bud31, Bzw1, C1d, C2, C2cd3, Ca2, Ca7, Ca8, Caap1, Cab39, Cab39l, Cabin1, Cables1, Cacna1b,
Cacna1d, Cacna2d2, Cacnb1, Cacng2, Cactin, Cacybp, Cad, Cadm1, Cadps2, Calm1, Calm2, Calm3, Calr, Calr3, Calu, Camk2b, Camk2d, Camkk2, Camkmt, Caml, Camsap2, Camta1, Cand1, Cant1, Cap1,
Capn10, Capn7, Caprin1, Capstert, Capza2, Capzb, Card19, Card6, Carm1, Carmil3, Casc3, Casd1, Casp2, Casp6, Casp7, Castor2, Catsper2, Catsperg2, Cbarp, Cbfa2t2, Cbln1, Cbr1, Cbr4, Cbx1, Cbx5,
Cbx6, Cby1, Cc2d1a, Cc2d1b, Ccar1, Ccdc110, Ccdc116, Ccdc12, Ccdc122, Ccdc124, Ccdc127, Ccdc13, Ccdc136, Ccdc138, Ccdc146, Ccdc148, Ccdc150, Ccdc157, Ccdc159, Ccdc167, Ccdc172, Ccdc174, Ccdc175, Ccdc181, Ccdc184,
Ccdc24, Ccdc25, Ccdc34, Ccdc40, Ccdc43, Ccdc47, Ccdc50, Ccdc59, Ccdc61, Ccdc62, Ccdc66, Ccdc71, Ccdc73, Ccdc77, Ccdc83, Ccdc85b, Ccdc86, Ccdc88a, Ccdc88c, Ccdc9, Cchcr1, Ccm2, Ccna2, Ccnc, Ccne1,
Ccng2, Ccni, Ccnk, Ccnl1, Ccnl2, Ccno, Ccnq, Ccnt1, Ccnt2, Ccnyl1, Ccp110, Ccr9, Ccser2, Cct4, Cct5, Cct6b, Cct7, Cct8, Ccz1, Cd2ap, Cd2bp2, Cd47, Cd55, Cdc123, Cdc14a,
Cdc16, Cdc20, Cdc20b, Cdc26, Cdc34, Cdc37, Cdc37l1, Cdc42, Cdc42bpb, Cdc42ep3, Cdc45, Cdc50a, Cdc5l, Cdc6, Cdc7, Cdca2, Cdca3, Cdca4, Cdca5, Cdca7, Cdca7l, Cdca8, Cdh4, Cdk1, Cdk11b,
Cdk12, Cdk20, Cdk2ap2, Cdk4, Cdk5, Cdk5rap2, Cdk5rap3, Cdk7, Cdk8, Cdk9, Cdkl1, Cdkl2, Cdkn2a, Cdkn2aip, Cdkn2d, Cdnf, Cdon, Cdpf1, Cds2, Cdt1, Cdv3, Cdyl, Cebpzos, Celf2, Celf6,
Celsr2, Cenpc1, Cenpf, Cenpk, Cenpl, Cenpn, Cenpo, Cenps, Cenpt, Cep112, Cep126, Cep131, Cep135, Cep162, Cep192, Cep20, Cep250, Cep295, Cep41, Cep55, Cep57, Cep57l1, Cep63, Cep70, Cep76,
Cep78, Cep95, Cept1, Cerkl, Cers5, Cert1, Cetn1, Cetn4, Cfap119, Cfap20, Cfap20dc, Cfap210, Cfap298, Cfap300, Cfap410, Cfap47, Cfap52, Cfap54, Cfap57, Cfap65, Cfap77, Cfap97, Cfl2, Cggbp1, Cgrrf1,
Chaf1a, Chaf1b, Champ1, Chchd1, Chchd3, Chchd5, Chchd7, Chd1, Chd1l, Chd4, Chd8, Chdh, Chek1, Cherp, Chfr, Chic2, Chid1, Chmp1a, Chmp2a, Chmp3, Chmp5, Chmp6, Chmp7, Chn1, Chpf2,
Chrac1, Chrna7, Chst10, Chst12, Chst8, Chsy1, Chtf8, Chtop, Chuk, Churc1, Ciao1, Ciao2a, Ciao2b, Ciao3, Ciart, Cib1, Cilk1, Cinp, Cip2a, Cipc, Cirsr, Cisd1, Cisd2, Cish, Cit,
Cited2, Ciz1, Ckap2, Ckap5, Cklf, Cks1b, Clba1, Clcn6, Clcn7, Cldn34c1, Cldnd1, Clec16a, Clhc1, Clic4, Clint1, Clk2, Clk3, Clk4, Cln3, Cln5, Cln8, Clpb, Clpp, Clptm1, Clpx,
Clspn, Cluh, Cmc1, Cmc2, Cmss1, Cmtm1, Cmtr1, Cmtr2, CN725425, Cnbp, Cnep1r1, Cnih3, Cnih4, Cnksr3, Cnnm2, Cnnm3, Cnnm4, Cnot1, Cnot11, Cnot2, Cnot4, Cnot7, Cnpy3, Cnpy4, Cnst,
Cntd1, Cntln, Cntnap2, Cntrl, Cntrob, Coa3, Coa7, Coa8, Cobl, Cobll1, Cog2, Cog4, Cog6, Cog7, Coil, Colec12, Colgalt1, Commd1, Commd10, Commd2, Commd3, Commd4, Commd6, Commd7, Commd8,
Commd9, Comt, Cop1, Copb2, Copg1, Copg2, Cops3, Cops4, Cops5, Cops6, Cops7a, Cops7b, Cops8, Cops9, Coq10b, Coq2, Coq3, Coq4, Coq5, Coq6, Coq7, Coq8a, Coro1b, Cotl1, Cox11,
Cox18, Cox19, Cox20, Cox5a, Cox5b, Cox5b-ps, Cox6a1, Cox6b2, Cox6c, Cox7a2l, Cox7c, Cox8a, Coxfa4, Cpap, Cpd, Cpne1, Cpsf1, Cpsf3, Cracd, Cradd, Crbn, Crcp, Creb3, Crebl2, Creld2,
Crem, Cript, Crk, Crlf2, Crlf3, Crocc, Crot, Cry1, Cryz, Cs, Csde1, Cse1l, Csgalnact2, Csnk1d, Csnk1g1, Csnk2a1, Csnk2b, Cspp1, Csrnp2, Cstf1, Cstf2, Cstf2t, Cstf3, Ctbp1, Ctcf,
Ctdp1, Ctdsp1, Ctnna2, Ctnnb1, Ctnnbl1, Ctr9, Ctsa, Ctu2, Ctxn1, Ctxn2, Cuedc2, Cul2, Cul3, Cul4a, Cul4b, Cul5, Cul9, Cuta, Cux1, Cwc15, Cwc25, Cwc27, Cwf19l2, Cxxc1, Cyb561a3,
Cyb561d2, Cyb5d1, Cyb5d2, Cyb5rl, Cyc1, Cyct, Cyhr1, Cyld, Cyp2b23, Cyp51, Cystm1, Cyth1, Cyth2, Cyth3, Czib, D16Ertd472e, D17H6S53E, D3Ertd751e, D430041D05Rik, D930020B18Rik, D930048N14Rik, Dab1, Dach2, Daglb, Dap,
Dap3, Dars2, Daxx, Dazap1, Dbf4, Dbi, Dbnl, Dbr1, Dcaf1, Dcaf10, Dcaf11, Dcaf13, Dcaf15, Dcaf17, Dcaf5, Dcaf6, Dcaf8, Dcakd, Dcbld2, Dclre1a, Dclre1b, Dcp1b, Dcp2, Dcph1, Dcps,
Dctn1, Dctn4, Dctn5, Dctn6, Dctpp1, Dcun1d4, Dda1, Ddah1, Ddb1, Ddhd2, Ddi2, Ddias, Ddit3, Ddost, Ddrgk1, Ddx10, Ddx11, Ddx18, Ddx19a, Ddx19b, Ddx20, Ddx21, Ddx23, Ddx27, Ddx31,
Ddx39b, Ddx41, Ddx42, Ddx43, Ddx47, Ddx50, Ddx51, Ddx52, Ddx59, Ddx6, Deaf1, Dedd, Degs1, Dennd1a, Dennd4b, Dennd6a, Dennd6b, Denr, Depdc5, Deptor, Derl1, Derl3, Derpc, Desi1, Desi2,
Dgat1, Dgcr6, Dgcr8, Dguok, Dhcr24, Dhfr, Dhps, Dhrs1, Dhrs11, Dhrs13, Dhrs3, Dhx15, Dhx30, Dhx33, Dhx35, Dhx36, Dhx37, Dhx38, Dhx8, Dhx9, Diablo, Diaph1, Diaph3, Dido1, Dimt1,
Dip2b, Dip2c, Dis3, Dis3l, Dixdc1, Dlat, Dlg1, Dlg5, Dlgap3, Dlgap4, Dmac1, Dmac2, Dmap1, Dmrta2, Dmrtc2, Dmwd, Dna2, Dnaaf1, Dnaaf10, Dnaaf11, Dnaaf19, Dnaaf4, Dnaaf5, Dnah6, Dnai4,
Dnai7, Dnaja1, Dnaja2, Dnaja3, Dnaja4, Dnajb1, Dnajb11, Dnajb2, Dnajb3, Dnajb5, Dnajb6, Dnajc1, Dnajc11, Dnajc13, Dnajc17, Dnajc18, Dnajc19, Dnajc2, Dnajc24, Dnajc25, Dnajc27, Dnajc30, Dnajc7, Dnajc8, Dnajc9,
Dnal4, Dnali1, Dnase1l1, Dnhd1, Dnm1, Dnm1l, Dnm2, Dnmt1, Dnpep, Dnph1, Dnttip2, Dock6, Dock7, Dock9, Dohh, Dolk, Donson, Dop1b, Dpcd, Dpf1, Dpf2, Dph5, Dph6, Dpm2, Dpp8,
Dpy19l2, Dpy19l3, Dpy30, Dpysl2, Dram2, Drap1, Drc3, Drc8, Drg1, Drg2, Drosha, Dsn1, Dstn, Dstyk, Dtd2, Dtl, Dtwd1, Dtwd2, Dtx2, Dtx3, Dtymk, Dus2, Dus3l, Dusp11, Dusp15,
Dusp18, Dusp2, Dut, Dvl2, Dvl3, Dym, Dync1h1, Dync1i2, Dync1li1, Dync2i1, Dynll1, Dynll2, Dynlrb1, Dynlrb2, Dynlt2b, Dyrk1a, Dyrk3, Dzank1, Dzip3, E130116L18Rik, E2f1, E2f4, E2f5, E2f7, E4f1,
Eaf1, Eaf2, Ears2, Ebf2, Ebna1bp2, Ecd, Ece2, Ech1, Eci1, Ecsit, Edaradd, Edem1, Edem2, Edf1, Eed, Eef1a1, Eef1akmt2, Eef1akmt3, Eef1akmt4, Eef1d, Eef1g, Eef2, Eefsec, Eeig1, Efcab11,
Efcab12, Efcab5, Efcab7, Efhd1, Efr3a, Eftud2, Egr1, Ehd1, Ehd4, Ehmt1, Ehmt2, Eid1, Eid2, Eif1, Eif1ad, Eif1b, Eif2ak2, Eif2ak4, Eif2b1, Eif2b2, Eif2b3, Eif2s2, Eif2s3x, Eif2s3y, Eif3b,
Eif3c, Eif3d, Eif3e, Eif3f, Eif3h, Eif3i, Eif3k, Eif3m, Eif4a2, Eif4a3, Eif4e, Eif4enif1, Eif4g1, Eif4g2, Eif4g3, Eif4h, Eif5, Eif5b, Eif6, Elac2, Elapor1, Elavl2, Elf1, Elfn1, Elk4,
Ell, Ell2, Elmod1, Elmod3, Eloa, Elob, Elof1, Elovl5, Elp1, Elp2, Elp3, Elp4, Emc1, Emc10, Emc3, Emc7, Eme1, Emg1, Eml3, Emsy, En2, Eno1, Eno4, Enox1, Enpp4,
Ensa, Entpd5, Entpd6, Entr1, Ep300, Ep400, Epc1, Epc2, Epg5, Ephb2, Epn1, Epo, Eprs1, Eps15l1, Eral1, Erbin, Erc1, Ercc1, Ercc3, Ercc6l, Ercc6l2, Ercc8, Erg28, Ergic1, Eri1,
Eri2, Eri3, Erich2, Erlin1, Erlin2, Ermp1, Ero1a, Erp29, Erp44, Errfi1, Esco1, Esf1, Espl1, Ess2, Etaa1, Etf1, Etfa, Etfrf1, Etnk1, Etv6, Evi5, Evi5l, Evl, Exo5, Exoc5,
Exoc6b, Exog, Exosc1, Exosc10, Exosc2, Exosc3, Exosc5, Exosc7, Extl2, Ezh1, Ezr, F3, Faah, Fadd, Fads1, Faf1, Faf2, Fahd1, Fahd2a, Faim, Fam120b, Fam124a, Fam124b, Fam133b, Fam13b,
Fam13c, Fam149b, Fam161a, Fam161b, Fam168b, Fam174a, Fam174b, Fam184a, Fam185a, Fam193a, Fam193b, Fam204a, Fam216a, Fam219b, Fam222a, Fam222b, Fam227a, Fam227b, Fam229a, Fam234b, Fam76a, Fam76b, Fam8a1, Fam91a1, Fam98a,
Fan1, Fancc, Fancd2, Fance, Fancf, Fancl, Far1, Farsa, Farsb, Fasn, Fastk, Fastkd2, Fastkd3, Fastkd5, Fau, Fbh1, Fbln1, Fbn1, Fbxl13, Fbxl15, Fbxl16, Fbxl17, Fbxl18, Fbxl2, Fbxl20,
Fbxl3, Fbxl4, Fbxl5, Fbxl6, Fbxl9, Fbxo11, Fbxo21, Fbxo22, Fbxo24, Fbxo30, Fbxo33, Fbxo36, Fbxo38, Fbxo42, Fbxo45, Fbxo46, Fbxo47, Fbxo5, Fbxw7, Fbxw8, Fcf1, Fchsd1, Fchsd2, Fdft1, Fdps,
Fdx2, Fdxacb1, Fem1a, Fem1b, Fen1, Ferd3l, Ferry3, Fgf13, Fgf14, Fgf18, Fgfr2, Fhip1b, Fhl4, Fhod1, Ficd, Fignl1, Filip1l, Fimp1, Fip1l1, Fis1, Fitm2, Fiz1, Fkbp11, Fkbp15, Fkbp1a,
Fkbp2, Fkbp3, Fkbp4, Fkbp5, Fktn, Flad1, Flcn, Flot1, Flywch1, Fmc1, Fmnl3, Fmo4, Fmr1, Fmr1nb, Fnbp1l, Fnbp4, Fnip2, Fnta, Fntb, Fos, Fosb, Fosl1, Foxa3, Foxj3, Foxm1,
Foxo1, Foxo3, Foxp1, Foxred2, Fpgs, Fpgt, Fra10ac1, Frg1, Frg2f1, Frmd4a, Frs2, Fsd1l, Fsip1, Fsip2, Fsip2l, Ftl1, Fto, Ftsj3, Fus, Fut2b, Fut8, Fuz, Fxn, Fxr1, Fyco1,
Fyttd1, Fzd3, Fzr1, G3bp2, Gaa, Gab1, Gab2, Gabarap, Gabarapl2, Gabpb1, Gabpb2, Gabra4, Gabrb1, Gadd45b, Gak, Gale, Galnt1, Galnt10, Galnt2, Galnt3, Galnt7, Gamt, Gan, Ganc, Gapdh,
Gar1, Garin5a, Garnl3, Gars1, Gart, Gas2, Gas2l1, Gata4, Gatad1, Gatb, Gatd3a, Gba1, Gbe1, Gca, Gcc2, Gcfc2, Gclm, Gde1, Gdf9, Gdi1, Gdi2, Gdnf, Gdpgp1, Gemin7, Gen1,
Get1, Get3, Get4, Gfer, Gfod2, Gfpt1, Gfus, Gga2, Ggact, Ggps1, Ggt7, Ghr, Gid8, Gigyf2, Gin1, Ginm1, Gins1, Gipc1, Git2, Gk5, Gkap1, Gla, Glb1l, Glcci1, Gle1,
Glipr1l2, Glmn, Glod4, Glrx2, Glrx3, Glrx5, Glt28d2, Gm10306, Gm10643, Gm10644, Gm10715, Gm10840, Gm10941, Gm11992, Gm20390, Gm20422, Gm20458, Gm20503, Gm20517, Gm21985, Gm26920, Gm28036, Gm28042, Gm28043, Gm28047,
Gm28778, Gm29427, Gm29609, Gm37240, Gm42688, Gm42878, Gm43720, Gm43738, Gm44503, Gm49486, Gm5089, Gm5113, Gm5447, Gm5464, Gm6658, Gm7008, Gm9776, Gm9958, Gmcl1, Gmds, Gmeb2, Gmppb, Gmpr2, Gna11, Gna12,
Gnao1, Gnb1, Gnb1l, Gnb2, Gng10, Gng12, Gng5, Gnl3, Gnpat, Gnpda1, Gnpnat1, Gnptg, Gns, Golga1, Golga3, Golga4, Golga5, Golga7, Golgb1, Golm2, Golph3, Gopc, Gorab, Gosr1, Gosr2,
Gpaa1, Gpalpp1, Gpam, Gpank1, Gpat2, Gpatch11, Gpatch8, Gpbp1, Gpbp1l1, Gpc2, Gpn2, Gpn3, Gpr107, Gpr119, Gpr137, Gpr137c, Gpr160, Gpr176, Gpr19, Gpr68, Gps2, Gpx4, Gramd4, Grb10, Grb2,
Grhl1, Grhl2, Grik4, Grin1, Grpel2, Grsf1, Gsdme, Gse1, Gsk3a, Gsk3b, Gss, Gstcd, Gtf2a1, Gtf2a1l, Gtf2a2, Gtf2b, Gtf2e1, Gtf2e2, Gtf2f1, Gtf2f2, Gtf2h1, Gtf2h3, Gtf2h4, Gtf2h5, Gtf3c2,
Gtf3c4, Gtf3c5, Gtf3c6, Gtpbp10, Gtpbp4, Gtpbp6, Gtpbp8, Gtse1, Guf1, Guk1, Gxylt1, Gypc, H13, H1f0, H2ac1, H2ac11, H2ac13, H2ac18, H2ac22, H2ac23, H2ac4, H2ac6, H2ac7, H2ac8, H2az1,
H2bc7, H3-3a, H4c1, Habp4, Hacd2, Hacd3, Hace1, Hacl2, Hadha, Hadhb, Hagh, Harbi1, Haspin, Hat1, Haus2, Haus3, Haus4, Haus5, Haus8, Hbp1, Hcfc2, Hdac1, Hdgf, Hdgfl3, Hdhd2,
Hdhd3, Hdlbp, Heatr1, Heatr5a, Heatr5b, Heatr6, Heca, Hectd2, Hectd3, Helq, Helz, Hemk2, Henmt1, Herc1, Herpud2, Hes1, Hexa, Hexim2, Hgh1, Hgs, Hgsnat, Hif1a, Hif1an, Hikeshi, Hinfp,
Hint1, Hint2, Hint3, Hipk1, Hipk2, Hipk3, Hira, Hist1h2ap, Hlf, Hltf, Hmbox1, Hmces, Hmg20a, Hmga1, Hmgb1, Hmgcr, Hmgcs1, Hmgn1, Hmgxb3, Hmgxb4, Hmmr, Hmx1, Hnrnpa1, Hnrnpa2b1, Hnrnpa3,
Hnrnpab, Hnrnpc, Hnrnpd, Hnrnph1, Hnrnph2, Hnrnph3, Hnrnpk, Hnrnpll, Hnrnpm, Hnrnpr, Homez, Hook3, Hormad1, Hoxa11, Hoxa4, Hoxa7, Hoxa9, Hoxb5, Hoxd13, Hoxd9, Hpf1, Hps5, Hr, Hs2st1, Hs6st1,
Hsbp1, Hsd17b4, Hsdl1, Hsdl2, Hsf2bp, Hsp90aa1, Hsp90ab1, Hspa13, Hspa14, Hspa5, Hspa9, Hspbp1, Hspd1, Hspe1, Htra2, Hus1, Huwe1, Hyal2, Hycc2, Hyou1, Iba57, Ica1l, Ice1, Ice2, Icmt,
Idh1, Idh3a, Idh3g, Ier3ip1, Ifit2, Ift122, Ift172, Ift20, Ift25, Ift43, Ift46, Ift52, Ift54, Ift56, Ift70a1, Ift74, Ift80, Ift81, Igbp1b, Igf1r, Igf2r, Igfbp3, Igfbp7, Ighmbp2, Ikbip,
Ikzf2, Ikzf3, Ikzf5, Il17rb, Il17rd, Il4i1, Ilf3, Ilk, Ilkap, Immp1l, Immp2l, Imp4, Impa1, Inava, Incenp, Ing3, Ing4, Ing5, Inhca, Ino80, Ino80b, Ino80c, Inpp5e, Inpp5f, Inpp5k,
Insig2, Ints1, Ints10, Ints12, Ints14, Ints2, Ints6, Ints7, Ints9, Intu, Invs, Ip6k1, Ip6k2, Ipmk, Ipo11, Ipo13, Ipo4, Ipo7, Ipo8, Ipo9, Ippk, Iqank1, Iqce, Iqcf4, Iqcg,
Iqch, Iqck, Iqgap1, Iqsec1, Irak1bp1, Ireb2, Irf3, Irgq, Irx2, Isca1, Iscu, Isg20l2, Ism2, Isoc2a, Ist1, Isy1, Itch, Itfg1, Itga3, Itgb1bp1, Itgb3bp, Itpa, Itpk1, Iws1, Izumo4,
Jade1, Jam3, Jarid2, Jhy, Jmjd1c, Jmjd4, Jmjd6, Jmjd7, Josd1, Josd2, Jtb, Jun, Kansl1, Kansl2, Kat5, Kat6a, Kat7, Kat8, Katna1, Katnb1, Kazald1, Kbtbd11, Kbtbd12, Kbtbd4, Kbtbd6,
Kcmf1, Kcna3, Kcnc1, Kcng3, Kcnh2, Kcnn2, Kcnq2, Kcnq3, Kcnt1, Kctd10, Kctd12, Kctd13, Kctd18, Kctd20, Kctd21, Kctd6, Kctd9, Kdelr2, Kdg4, Kdm1a, Kdm3a, Kdm4b, Kdm4c, Kdm4d, Kdm5a,
Kdm5c, Kdm8, Kdsr, Keap1, Khdc4, Khdrbs1, Khdrbs2, Khk, Khsrp, Kidins220, Kif13b, Kif15, Kif16b, Kif17, Kif20b, Kif21b, Kif23, Kif24, Kif2a, Kif3a, Kif9, Kifc1, Kifc3, Kifc5b, Kin,
Klc1, Klc2, Klf10, Klf9, Klhdc10, Klhdc2, Klhdc3, Klhdc8b, Klhdc9, Klhl11, Klhl12, Klhl18, Klhl20, Klhl22, Klhl25, Klhl26, Klhl32, Kmt2d, Kmt5b, Knl1, Knop1, Knstrn, Kpna1, Kpna2, Kpna3,
Kpna7, Kpnb1, Kptn, Kri1, Krr1, Krtcap3, Ksr1, Kxd1, L3hypdh, L3mbtl2, Lacc1, Lactb2, Lamc2, Lamp1, Lamtor2, Lamtor3, Lamtor5, Lancl1, Lancl2, Laptm4b, Large1, Larp7, Lars1, Lats1, Lats2,
Lclat1, Lcmt2, Ldaf1, Ldah, Lekr1, Lemd2, Lemd3, Leng8, Letmd1, Lgalsl, Lhfpl5, Lhpp, Lhx2, Lias, Liat1, Lifr, Lig1, Lig4, Limd2, Limk1, Lims1, Lin37, Lin52, Lin54, Lin9,
Lins1, Lipe, Lipg, Llgl1, Llph, Lman1, Lman2l, Lmbr1, Lmbr1l, Lmbrd1, Lmbrd2, Lmf2, Lmln, Lmnb1, Lmtk2, Lnpk, Lonp1, Lonrf2, Lpar1, Lpar2, Lpcat1, Lpcat3, Lpcat4, Lratd1, Lrba,
Lrch3, Lrch4, Lrif1, Lrp10, Lrp11, Lrp12, Lrp6, Lrr1, Lrrc1, Lrrc14, Lrrc20, Lrrc24, Lrrc27, Lrrc28, Lrrc40, Lrrc41, Lrrc42, Lrrc46, Lrrc47, Lrrc49, Lrrc51, Lrrc57, Lrrc58, Lrrc59, Lrrc7,
Lrrc73, Lrrc8a, Lrrc8b, Lrriq3, Lrsam1, Lsg1, Lsm10, Lsm11, Lsm12, Lsm2, Lsm3, Lsm4, Lsm6, Lsm7, Lss, Lta4h, Ltn1, LTO1, Luc7l, Luzp1, Ly6k, Lyar, Lypd4, Lypd6, Lypla2,
Lyrm4, Lyrm7, Lyset, Lztr1, Macrod1, Macrod2, Mad1l1, Mad2l1, Mad2l1bp, Mael, Mafg, Mafk, Magea14, Magi1, Magi2, Magoh, Magohb, Maip1, Mak, Mak16, Malsu1, Maml1, Man1a2, Man1b1, Man2b2,
Man2c1, Manf, Map10, Map1a, Map1lc3a, Map2k2, Map2k5, Map3k11, Map3k2, Map3k3, Map3k4, Map3k7, Map3k9, Map4, Map4k1, Map4k3, Map7d2, Map9, Mapda, Mapk14, Mapk6, Mapk7, Mapk8ip2, Mapk9, Mapkapk5,
Mapkbp1, Mapre1, Mapt, Marchf10, Marchf7, Marchf8, Marcks, Marf1, Mastl, Mat2a, Matcap1, Matr3, Mau2, Max, Mbd2, Mbd4, Mbd5, Mbd6, Mbnl1, Mboat2, Mboat7, Mbtps1, Mcat, Mccc1, Mcee,
Mcfd2, Mcl1, Mcm10, Mcm3, Mcm4, Mcm6, Mcm7, Mcm8, Mcmbp, Mcoln1, Mcph1, Mcts2, Mdc1, Mdh1b, Mdh2, Mdm2, Mdm4, Mdn1, Me1, Me2, Mea1, Meaf6, Meak7, Med1, Med12l,
Med13, Med16, Med17, Med20, Med22, Med24, Med25, Med26, Med27, Med29, Med30, Med9, Mef2a, Mef2d, Megf9, Mei1, Meiob, Meioc, Meiosin, Memo1, Men1, Mesd, Metap1, Metap1d, Metap2,
Mettl1, Mettl13, Mettl14, Mettl15, Mettl16, Mettl17, Mettl18, Mettl2, Mettl23, Mettl25, Mettl25b, Mettl26, Mettl28, Mettl3, Mettl5, Mettl6, Mettl8, Mex3a, Mex3b, Mex3d, Mfap1a, Mfap1b, Mff, Mfn1, Mfn2,
Mfsd1, Mfsd11, Mfsd12, Mfsd2a, Mfsd8, Mga, Mgat4b, Mgme1, Mia2, Mia3, Mib1, Micos10, Micos13, Micu1, Micu2, Mideas, Mief1, Mier1, Mier2, Mif4gd, Miga1, Mindy1, Mindy2, Mindy4, Mios,
Mipep, Mis18a, Mis18bp1, Mitd1, Mkks, Mkln1, Mkrn1, Mkrn2, Mkrn3, Mks1, Mlf1, Mlf2, Mllt3, Mlst8, Mlx, Mmab, Mmadhc, Mms19, Mms22l, Mmut, Mn1, Mns1, Moap1, Mob1a, Mob1b,
Mob2, Mob3a, Mocs2, Mogs, Mok, Mon1b, Mon2, Morc2b, Morf4l1, Morn1, Morn2, Morn5, Mov10, Mpc1, Mpc2, Mpdu1, Mpdz, Mphosph10, Mpi, Mprip, Mpv17l, Mpv17l2, Mpz, Mpzl1, Mrfap1,
Mrgbp, Mrm3, Mrnip, Mroh2b, Mroh8, Mrpl1, Mrpl10, Mrpl11, Mrpl12, Mrpl13, Mrpl17, Mrpl18, Mrpl19, Mrpl20, Mrpl21, Mrpl22, Mrpl24, Mrpl27, Mrpl3, Mrpl30, Mrpl32, Mrpl33, Mrpl35, Mrpl36, Mrpl37,
Mrpl39, Mrpl4, Mrpl40, Mrpl45, Mrpl46, Mrpl47, Mrpl49, Mrpl52, Mrpl53, Mrpl54, Mrpl57, Mrpl58, Mrps10, Mrps11, Mrps12, Mrps14, Mrps16, Mrps17, Mrps18a, Mrps18c, Mrps21, Mrps24, Mrps27, Mrps28, Mrps30,
Mrps33, Mrps5, Mrps9, Mrrf, Mrtfb, Mrto4, Msantd2, Msh2, Msh3, Msh4, Msh6, Msi2, Msl1, Msl2, Msmo1, Msrb3, Mt1, Mt2, Mta2, Mtbp, Mtch1, Mtch2, Mtdh, Mtf1, Mtf2
